Psychiatric symptom
Homo sapiens, Enrichr library DisGeNET

Set type: genes associated with a disease
Resource: https://www.disgenet.org

Genes (39):
- PTEN (phosphatase and tensin homolog)
- PPP2R2B (protein phosphatase 2 regulatory subunit Bbeta)
- PANK2 (pantothenate kinase 2)
- BDNF (brain derived neurotrophic factor)
- LGI1 (leucine rich glioma inactivated 1)
- MAOA (monoamine oxidase A)
- TPI1 (triosephosphate isomerase 1)
- APOE (apolipoprotein E)
- SLC6A4 (solute carrier family 6 member 4)
- DRD3 (dopamine receptor D3)
- TPH2 (tryptophan hydroxylase 2)
- LRRK2 (leucine rich repeat kinase 2)
- C9orf72 (C9orf72-SMCR8 complex subunit)
- OXTR (oxytocin receptor)
- HTR2A (5-hydroxytryptamine receptor 2A)
- TTPA (alpha tocopherol transfer protein)
- FAAH2 (fatty acid amide hydrolase 2)
- KRT7 (keratin 7)
- COMT (catechol-O-methyltransferase)
- PINK1 (PTEN induced kinase 1)
- TREM2 (triggering receptor expressed on myeloid cells 2)
- CYP2D6 (cytochrome P450 family 2 subfamily D member 6 (gene/pseudogene))
- ALAD (aminolevulinate dehydratase)
- HTT (huntingtin)
- FMR1 (fragile X messenger ribonucleoprotein 1)
- SCLY (selenocysteine lyase)
- CRP (C-reactive protein)
- HTR1A (5-hydroxytryptamine receptor 1A)
- NR5A1 (nuclear receptor subfamily 5 group A member 1)
- PRNP (prion protein (Kanno blood group))
- SGCE (sarcoglycan epsilon)
- AKT1 (AKT serine/threonine kinase 1)
- SLC20A2 (solute carrier family 20 member 2)
- TAL1 (TAL bHLH transcription factor 1, erythroid differentiation factor)
- PSEN1 (presenilin 1)
- GRIN2B (glutamate ionotropic receptor NMDA type subunit 2B)
- FKBP5 (FKBP prolyl isomerase 5)
- DISC1 (DISC1 scaffold protein)
- SLC25A1 (solute carrier family 25 member 1)
